Gene set: MP_ABNORMAL_VERTEBRAL_ARTERY_MORPHOLOGY
Species: Mus musculus
Database: MSigDB 2026.2.Mm, Mammalian Phenotype Ontology
Description: any structural anomaly of the first branch of the left and right subclavian arteries that merge to form the single midline basilar artery; branches of the vertebral arteries supply the musculature of the neck
Exact source: MP:0011513

Members (49):
Tulp4, Psph, Nsun2, 1700067K01Rik, Prmt7, 4933434E20Rik, Trim45, Sh3pxd2a, Tcf7l2, Pdzk1, Atp11a, Cert1, Setd5, Tent5c, Chst11, Mybphl, Smpd4, Adcy9, H13, Capza2, Crim1, Zmynd11, Coro1c, Adamts3, Kifbp,
Cog6, Ehbp1l1, Dmxl2, Npat, Dhx35, Cir1, Cfap53, Slc5a7, Rala, Traf6, Gas2l2, Morc2a, Rpgrip1l, Chtop, Hoxd3, Brd2, Col4a2, Cmip, Cbx6, Pierce1, Pth1r, Polb, Xpnpep1, B9d2
